GO term: RNA import into mitochondrion
Species: Mus musculus
Database: Gene Ontology annotations
Description: The process in which a rRNA, ribosomal ribonucleic acid, is transported from the cytosol into the mitochondrial matrix.
Identifier: GO:0035927
Parent terms: is a RNA transport; is a transmembrane transport
Child terms with annotated genes: tRNA import into mitochondrion (2); rRNA import into mitochondrion (3)
Aspect: biological process
Evidence codes: IEA electronic annotation; ISO sequence orthology; ISS sequence or structural similarity

Genes annotated directly (1):
- Pnpt1 (polyribonucleotide nucleotidyltransferase 1): involved in, ISS; IEA; ISO

Further genes annotated to more specific terms (4):
- Mrpl18 (mitochondrial ribosomal protein L18)
- Tomm20 (translocase of outer mitochondrial membrane 20)
- Tomm20l (translocase of outer mitochondrial membrane 20-like)
- Tst (thiosulfate sulfurtransferase, mitochondrial)
